Organism: Homo sapiens
Source: miEAA, miRTarBase mature

microRNAs (2):
hsa-miR-124-3p, hsa-miR-335-5p

microRNA set: PGM5
